Hmgb2 (high mobility group box 2)
Rattus norvegicus, ChIP-Atlas target genes

Method: ChIP-seq peaks within 1 kb of the transcription start site, averaged over public experiments; at most 1,000 genes are listed

Genes ranked by mean peak score (161):
LOC257642, Hist2h2aa3, Rn18s, H1f4, Spetex2e, Spetex2d, Spetex2c, Spetex2a, RT1-CE14, Eif3c, Si, Nid2-ps16, Fcgr2a, Tlr6, Hist1h2bg, Vom2r55, Cacng2, Vezf1, H4c14, Hist1h2an, Ccn1, H4c1, Eloa2l, H3f3b, Spata9,
RT1-CE4, Rpl7a, Top1, Actb, H2ac21, Eapp, Zfp955a, RT1-CE2, Map2k1, Hist1h2bo, Nipsnap2, LOC498592, Hist1h2bq, Snrpb, RT1-CE16, Rdm1, Or2n1e, Smim8, Rps29, H3c15, Hist1h4b, Rpl5, Lrrcc1, Epc1, Slbp,
Ddx59, Hmgxb4, Scaf8, Ehd3, Mat2a, Ier5, Pum1, Zfp398, Nat10, Ccn2, Idi2, Smok2a, Phf11, Dars1, Letmd1, Iqsec3, Dtwd2, Dhx15, Npas4, Hnrnpm, Rps3, Bloc1s6, Grk5, Kmt2e, Rps7,
Mfsd14a, Hiat1-ps1, Styxl1, Spcs3, Mdh2, Rps6, Gins4, Trim34, Rps27a, Nus1, Fbxo7, Dnajc19, Clhc1, Rhot1, Oat, Nsfl1c, Utp3, Smndc1, Heatr6, Apba1, Ttc39d, Srsf7, Pla2g4c, LOC100362110, Ddx55,
Cenpn, Acot2, Uspl1, Rps14, Osbpl8, Oaz1, Kat7, Zfp638, Tcea1, Mthfd2, Hist1h2ah, Selenot, Rbm48, Pex1, Ndufaf5, Esf1, Tcp1, Rps15, Mrpl18, Lbh, Hacd1, Mettl25, Ccdc59, Xkr7, Nuf2,
Gtf2b, Zc3h7a, Hspa5, H2bc12, Clk1, Inpp5k, Tpm4, Rock1, G0s2, Slc9a1, Eef1a1, Cap1, Yipf7, Pnp, Nfkbiz, Map3k3, Psmd3, Tent2, Nhej1, Eif4a1, Actn2, Snrnp70, Mrps30, Epm2a, Prpf38b,
Rbis, Lonp2, Hint1, Fn1, Rtcb, Rbbp8, Smarce1, Setd2, Fam43a, Arl4a, Ifrd1
